nitric oxide metabolic process
Homo sapiens, miEAA, miRPathDB GO Biological process mature

microRNAs (10):
hsa-miR-143-3p, hsa-miR-125a-5p, hsa-miR-21-5p, hsa-miR-625-3p, hsa-miR-224-5p, hsa-miR-144-3p, hsa-miR-101-3p, hsa-miR-146a-5p, hsa-miR-135a-5p, hsa-miR-199a-5p
